Organism: Danio rerio
Source: Gene Ontology annotations
Aspect: biological process
Evidence codes: ISS sequence or structural similarity

Genes annotated directly (1):
- rbm24a (RNA binding motif protein 24a): involved in, ISS

Further genes annotated to more specific terms (18):
- mapk14a (mitogen-activated protein kinase 14a)
- flnca (filamin C, gamma a (actin binding protein 280))
- sgcd (sarcoglycan, delta (dystrophin-associated glycoprotein))
- myod1
- mymx (myomixer)
- rbm24b (RNA binding motif protein 24b)
- fbxo22 (F-box protein 22)
- pomt1 (protein-O-mannosyltransferase 1)
- lmx1bb (LIM homeobox transcription factor 1, beta b)
- myf6 (myogenic factor 6)
- carm1 (coactivator associated arginine methyltransferase 1)
- dnm1a (dynamin 1a)
- stac3 (SH3 and cysteine rich domain 3)
- mapk14b (mitogen-activated protein kinase 14b)
- mpv17 (mitochondrial inner membrane protein MPV17)
- mymk (myomaker, myoblast fusion factor)
- atp2a2a (ATPase sarcoplasmic/endoplasmic reticulum Ca2+ transporting 2a)
- atp11a (ATPase phospholipid transporting 11A)

GO term: regulation of myotube differentiation
Any process that modulates the frequency, rate or extent of myotube differentiation. Myotube differentiation is the process in which a relatively unspecialized cell acquires specialized features of a myotube cell. Myotubes are multinucleated cells that are formed when proliferating myoblasts exit the cell cycle, differentiate and fuse.
Identifier: GO:0010830
Parent terms: is a regulation of striated muscle cell differentiation
Regulates: regulates myotube differentiation
Child terms with annotated genes: positive regulation of myotube differentiation (5); regulation of skeletal muscle fiber development (14); regulation of skeletal muscle fiber differentiation (1)
